chemical compound accumulation: increased (hydrogenselenite)
Saccharomyces cerevisiae S288C, Saccharomyces Genome Database phenotype annotations

Parent terms: is a chemical compound accumulation: increased

Genes whose perturbation gives this phenotype (1):
- JEN1 (monocarboxylate/H+ symporter): overexpression, classical genetics PMID:20861301
